Organism: Bos taurus
Source: Gene Ontology annotations
Aspect: cellular component
Evidence codes: IDA direct assay; IEA electronic annotation; ISS sequence or structural similarity

Genes annotated directly (2):
- CLTC (clathrin heavy chain): part of, ISS
- ARL6 (ADP ribosylation factor like GTPase 6): part of, IDA PMID:20603001

Genes annotated directly: part of, IEA (25):
- AP1B1 (adaptor related protein complex 1 subunit beta 1)
- AP1G1 (adaptor related protein complex 1 subunit gamma 1)
- AP1G2 (adaptor related protein complex 1 subunit gamma 2)
- AP1S1 (adaptor related protein complex 1 subunit sigma 1)
- AP1S2 (adaptor related protein complex 1 subunit sigma 2)
- AP1S3 (adaptor related protein complex 1 subunit sigma 3)
- AP2A2 (adaptor related protein complex 2 subunit alpha 2)
- AP2B1 (adaptor related protein complex 2 subunit beta 1)
- AP2S1 (adaptor related protein complex 2 subunit sigma 1)
- AP3B1 (adaptor related protein complex 3 subunit beta 1)
- AP3B2 (adaptor related protein complex 3 subunit beta 2)
- AP3D1 (adaptor related protein complex 3 subunit delta 1)
- AP3S1 (adaptor related protein complex 3 subunit sigma 1)
- AP3S2 (adaptor related protein complex 3 subunit sigma 2)
- AP4B1 (adaptor related protein complex 4 subunit beta 1)
- AP4E1 (adaptor related protein complex 4 subunit epsilon 1)
- CHMP1B (charged multivesicular body protein 1B)
- CHMP4A (charged multivesicular body protein 4A)
- COPA
- COPB1
- COPB2
- COPG1
- COPG2
- COPZ1
- F1N380

Further genes annotated to more specific terms (54):
- AP1M1 (adaptor related protein complex 1 subunit mu 1)
- AP1M2 (adaptor related protein complex 1 subunit mu 2)
- AP2M1 (adaptor related protein complex 2 subunit mu 1)
- AP3M1 (adaptor related protein complex 3 subunit mu 1)
- AP3M2 (adaptor related protein complex 3 subunit mu 2)
- AP4M1 (adaptor related protein complex 4 subunit mu 1)
- AP4S1 (adaptor related protein complex 4 subunit sigma 1)
- AP5B1 (adaptor related protein complex 5 subunit beta 1)
- AP5M1 (adaptor related protein complex 5 subunit mu 1)
- AP5S1 (adaptor related protein complex 5 subunit sigma 1)
- AP5Z1 (adaptor related protein complex 5 subunit zeta 1)
- ARCN1 (archain 1)
- ARRB1 (arrestin beta 1)
- CIDEB (cell death inducing DFFA like effector b)
- CLBA1 (clathrin binding box of aftiphilin containing 1)
- CLINT1 (clathrin interactor 1)
- CLTA (clathrin light chain A)
- CLTB (clathrin light chain B)
- COPE
- COPZ2
- DIPK2A (divergent protein kinase domain 2A)
- ENTHD1 (ENTH domain containing 1)
- EPN1 (epsin 1)
- EPS15 (epidermal growth factor receptor pathway substrate 15)
- EPS15L1 (epidermal growth factor receptor pathway substrate 15 like 1)
- FCHO1 (FCH and mu domain containing endocytic adaptor 1)
- FCHO2 (FCH and mu domain containing endocytic adaptor 2)
- KCNQ5 (potassium voltage-gated channel subfamily Q member 5)
- KLHL12 (kelch like family member 12)
- NECAP1 (NECAP endocytosis associated 1)
- NECAP2 (NECAP endocytosis associated 2)
- PEF1 (penta-EF-hand domain containing 1)
- PICALM (phosphatidylinositol binding clathrin assembly protein)
- SAR1A (secretion associated Ras related GTPase 1A)
- SAR1B (secretion associated Ras related GTPase 1B)
- SCYL1 (SCY1 like pseudokinase 1)
- SEC13
- SEC23A
- SEC23B
- SEC24A
- SEC24B
- SEC24C
- SEC24D
- SEC31B
- SGIP1 (SH3GL interacting endocytic adaptor 1)
- SLC18A3 (solute carrier family 18 member A3)
- STON1 (stonin 1)
- STON2 (stonin 2)
- SYNRG (synergin gamma)
- TBC1D5 (TBC1 domain family member 5)
- TMED3 (transmembrane p24 trafficking protein 3)
- VPS11 (VPS11 core subunit of CORVET and HOPS complexes)
- VPS33A (VPS33A core subunit of CORVET and HOPS complexes)
- VPS41 (VPS41 subunit of HOPS complex)

GO term: membrane coat
Any of several different proteinaceous coats that can associate with membranes. Membrane coats include those formed by clathrin plus an adaptor complex, the COPI and COPII complexes, and possibly others. They are found associated with membranes on many vesicles as well as other membrane features such as pits and perhaps tubules.
Identifier: GO:0030117
Parent terms: is a membrane protein complex; part of cytoplasm; part of coated membrane
Child terms with annotated genes: clathrin coat (42); AP-type membrane coat adaptor complex (41); vesicle coat (50)
